GO term: alpha-1,4-mannosyltransferase activity
Species: Candida dubliniensis CD36
Database: Gene Ontology annotations
Description: Catalysis of the transfer of a mannose residue to an oligosaccharide, forming an alpha-(1->4) linkage.
Identifier: GO:0051751
Parent terms: is a mannosyltransferase activity
Aspect: molecular function
Evidence codes: IEA electronic annotation

Genes annotated directly (1):
- CD36_41990 (glycosylphosphatidylinositol-alpha 1,4 mannosyltransferase I): enables, IEA
